Organism: Homo sapiens
Source: ChEA3 tissue library, upper GI
Content: genes co-expressed with the factor in samples of this tissue

Co-expressed genes (300):
C6orf132 P2RY2 FAT2 EPHA1 NECTIN1 PKP1 SLC7A1 EPHA2 IFFO2 KLK8 CELSR2 CYSRT1 TGM1 CRYBG2 CLIC3 NIBAN2 ARHGEF4 NCCRP1 ZNF812P MAP3K9 LYPD3 CEACAM1 SEMA3F PKP3 EHF
CDH16 SACK1G SACK1B ZBTB7B TRIM29 ITPKC PLEKHM1 LTB4R CERS3 RASAL1 GRB7 SFN NDST1 IL1RN IL20RB PROM2 SPTBN2 C15orf62 KLK10 NKX2-8 PTK6 GDF7 S100A14 DNAJC5 BICD2
EVPL MAB21L4 PRSS27 TIAM1 RP11-177C12.1 KLK5 HRNR GNA15 GJB6 DUOX1 PGD DUOXA1 SPRR2E FHIP1A AQP3 SEMA4B JUP CA12 ACAP3 OTOP3 SBF1 GRHL3 ALDH4A1 A2ML1 RHOV
EWSR1 HS3ST3A1 SPRR2A CRYBG1 PRMT3 SACK1H AMBRA1 SMURF2 KRT16P1 VDR CES2 IVL SDC1 GLTP TTC22 AHNAK2 EVPLL LYNX1 RHCG CIMAP2 LAD1 GALNT14 MPZL2 EYA2 FOXN1
H3C8 SLC22A23 SDR42E1 SUSD4 ADH7 S100A2 RNF225 PPL SULT2B1 PTPN13 PGLYRP3 EDEM1 GJB2 RHOD MINK1 DSC3 NOTCH3 SPRR1B SERPINB5 SPTBN5 TTLL12 GIPC1 MUC21 VSIG10L MICALL1
DSG3 NLRX1 S100A16 CEMIP PRSS22 KLK11 CYP4F11 TBC1D2 BNC1 SERPINB13 N4BP3 CLCA2 ADAM15 CYP4F22 TMEM154 CELSR1 SBNO2 NHLH2 TMEM79 GRN TAS1R3 RAPGEFL1 ARHGAP23 PPP1R13L IPPK
TEPSIN MAP3K6 HINT3 CAMSAP1 LSS BMAL2 RXRA H2AC11 U91328.2 DUSP7 DOCK9 ANXA11 TOM1L2 RNF224 SBSN TGM3 ESPL1 PLD2 PLA2G3 KLK7 SPRR2F ENO1P4 RP11-490H24.5 XDH SLC35C1
SLC6A1 DNAJB12 CNFN ADCY3 ACTL10 KRT33A SETP5 ALS2CL KLK13 GABRE RPL3 H2AC16 TMEM45B KLK12 STIM1 SDR16C5 GPR157 ZPR1 ZMYM2 DIO2 A4GALT IRF3 MYBBP1A OTOP2 HPS6
PDZK1IP1 LTBR EPS8L2 ABTB3 NHERF1 FASTKD4 ESRP1 CDC42BPG ACACA ALOX15B DENND2C NPM1P14 TNS4 TMPRSS11D STK24 UST RASSF5 SPRR2D CYP2D6 ADGRF4 WNK1 GUCY2D TTLL11 SLURP1 SACK1F
ZNF185 MOB3C PPP2R2C RP4-576H24.2 TENT5B AC004951.5 UCK2 KLRG2 BLTP2 ZNF750 SNX33 PRDM1 IRX4 DHCR24 INCENP GNPTAB ITPRIP AC003002.4 ERBB2 SACK1C SLFNL1 DBNL GBP6 PLEKHG5 KRT6A
RP1-317E23.6 ESRP2 MXD1 GRHL1 S100A9 CUL9 EPHX3 ATP6V0A4 CAPN1 PI3 ALDH3A1 IL36A ABLIM1 EPS8L1 KREMEN1 SPNS2 ECM1 CNOT1 RPL4 KRT13 KRT15 KRT32 H2BC17 CLDN17 BTBD2
SCNN1A LCE3E CTC-281F24.5 DLST GSDMC SPTLC1 UGT1A7 DENND10P1 C22orf23 GOLGA6L17P PCDH1 S100A7A SPRR1A HELZ2 SCNN1B ATP2A2 C19orf48P H2BC12L MREG IL36R SERPINB1 PRRG2 ZBTB7C LLGL1 ADGRF3

Transcription factor: RARG (retinoic acid receptor gamma)
